Organism: Homo sapiens
Source: Enrichr library Rare Diseases AutoRIF ARCHS4 Predictions
Set type: genes associated with a disease
Resource: https://amp.pharm.mssm.edu/geneshot/

Genes (200):
HLA-E, STXBP2, TGFB1, PARP10, GAS2L1, TMEM127, ACSL1, LILRB2, NINJ1, GPSM3, GNAI2, NCF1C, PIK3R5, DHX58, FLII, CYTH1, MAX, DAPP1, LRP10, OGFR, CAPZB, ARHGAP27, SEPTIN9, ARHGAP45, CYTH4,
ABTB1, PPP1R12C, VAV1, INF2, MARCHF2, GRK2, ARHGEF18, CEBPB, STAT3, TNFRSF1B, PLEKHM2, SPSB1, FURIN, DNM2, SH3BP1, LILRB3, ITM2B, TRIP10, TSPAN33, SQOR, H2AC6, ANXA11, SDF4, EML3, VASP,
NCF1, TMEM140, RAB5C, FERMT3, ADORA2A, USF2, PIM3, IL10RA, TYMP, SLC10A3, PTCRA, DBNL, ZNF185, MAPKAPK2, GAK, RGS18, ISY1-RAB43, FGR, EHD1, MYO9B, MAP3K7CL, BCL3, PTPN18, NUCB1, MOB3C,
WBP2, R3HDM4, HLA-C, PACS1, TUBB1, ELF4, GGTA1P, LGALS12, HCK, MVP, SECTM1, ADAM8, ICAM1, TOM1, WDR1, ARHGEF1, TMEM63B, PF4V1, NAPA, MOB2, IKBKG, WDTC1, SBF1, TMBIM1, NADK,
PF4, UBXN11, UNC93B1, MINK1, NCOA4, GPR108, NBEAL2, THEMIS2, TICAM1, TNFRSF14, IRF9, NFKB2, CYBA, PPP1R18, CXCR2P1, MGAT1, HLA-A, ADGRE5, GRN, NFKB1, GMIP, STAT6, TREML1, PACSIN2, EFHD2,
SMOX, SBNO2, RUFY1, CHMP4B, TFE3, ZC3H12A, OSCAR, TNIP1, STK40, TNFAIP2, ACRBP, ARAP1, LAMP1, TAP1, STX11, RNF19B, IRF7, HELZ2, ABCA7, SUN2, ANO6, LSS, PNPLA6, FBRS, LIMK2,
UPF1, SLC2A6, CAPN1, GP9, PITPNM1, GPX1, AP5B1, UNC13D, SPHK1, SRC, PXN, MAN2B1, AKAP19, TLN1, OASL, TYK2, ELL, TAGLN2, SIRPA, RAB35, IER3, PRKCD, AMPD3, PML, PFKFB3,
REXO1, RHOG, SNN, TUBA4A, GRAP2, GRINA, TCIRG1, RELB, TRIM25, CTDSP1, TRAF1, PILRA, GRAMD1A, GNB2, CTSA, PLEKHO1, RASA3, MX2, MAP2K3, IRAK2, AQP10, MINDY1, AP5Z1, FMNL1, RGS10

Set: Benign angiitis of the central nervous system
